Disease: Prostate Cancer/Brain Cancer Susceptibility
Species: Homo sapiens
Database: Rat Genome Database disease ontology annotations
Identifier: DOID:9004298
Synonyms: CAPB; PCBC
Parent terms: is a prostate cancer; is a brain cancer
Evidence codes: IAGP association of genotype and phenotype

Genes annotated directly (1):
- EPHB2 (EPH receptor B2): IAGP from ClinVar; IAGP from OMIM; IAGP from ClinVar PMID:25741868
